microRNA set: seryl-tRNA aminoacylation (GO:0006434)
Species: Homo sapiens
Database: miEAA, GO Annotations indirect mature

microRNAs (29):
hsa-miR-1207-5p, hsa-miR-1237-5p, hsa-miR-1245b-3p, hsa-miR-16-5p, hsa-miR-1909-3p, hsa-miR-193b-3p, hsa-miR-26a-5p, hsa-miR-29a-3p, hsa-miR-30a-5p, hsa-miR-324-5p, hsa-miR-4488, hsa-miR-4506, hsa-miR-4525, hsa-miR-4697-5p, hsa-miR-4716-3p, hsa-miR-4763-3p, hsa-miR-4790-3p, hsa-miR-486-3p, hsa-miR-5010-5p, hsa-miR-5187-5p, hsa-miR-636, hsa-miR-6721-5p, hsa-miR-6722-3p, hsa-miR-6741-5p, hsa-miR-6794-5p,
hsa-miR-6798-5p, hsa-miR-6846-5p, hsa-miR-6848-5p, hsa-miR-92a-3p
